Organism: Homo sapiens
Source: Enrichr library PFOCR Pathways 2023
Set type: genes read from a pathway figure of a published paper
Resource: https://pfocr.wikipathways.org/

Genes (9):
- BCL2L11 (BCL2 like 11)
- BMP2 (bone morphogenetic protein 2)
- DCN (decorin)
- FOXO1 (forkhead box O1)
- LEFTY2 (left-right determination factor 2)
- SMAD1 (SMAD family member 1)
- SMAD5 (SMAD family member 5)
- SST (somatostatin)
- WNT4 (Wnt family member 4)

Gene list: PMC3529366 F6
Study: PMC3529366
